# hsa-miR-545-3p

Organism: Homo sapiens
Source: ENCORI (starBase), predicted sites supported by Argonaute CLIP-seq

Targets (2056):
A2M, AAMP, AARS1, ABCC5, ABCF2, ABHD10, ABHD2, ABI1, ABI2, ABL2, ABLIM1, AC004593.2, AC011462.1, AC011511.4, AC068946.2, AC087721.2, AC092143.1, AC093525.2, AC093884.1, AC104452.1, AC108488.2, AC124312.1, ACAD11, ACAD9, ACADSB,
ACAP2, ACBD3, ACBD5, ACP2, ACSL1, ACSL3, ACSL4, ACTG1, ACTN4, ACTR10, ACTR1A, ACTR1B, ACTR3B, ACVR1, ACVR1B, ACVR2B, ADAM10, ADAM19, ADAMTS5, ADAP1, ADCY9, ADGRE5, ADGRF5, ADGRL1, ADIPOR1,
ADIPOR2, ADM, ADNP, ADO, ADRB1, ADRB2, AEBP2, AFF1, AFP, AFTPH, AGFG1, AGO1, AGO4, AGPAT3, AGPAT5, AGT, AHCTF1, AHCYL2, AHRR, AJUBA, AK3, AKAP1, AKAP10, AKAP11, AKIRIN2,
AKT2, AL033529.1, AL049629.2, AL049844.1, AL096711.2, AL121758.1, AL136295.1, AL136295.4, AL157935.2, AL353671.1, AL365205.1, ALCAM, ALDH1A2, ALDH1A3, ALDH1B1, ALPK3, AMD1, AMER1, AMER2, AMMECR1, AMOT, AMOTL1, AMOTL2, ANGEL1, ANGPTL4,
ANK2, ANK3, ANKFY1, ANKRD10, ANKRD11, ANKRD46, ANKRD50, ANKS6, ANLN, ANP32A, ANP32B, ANPEP, ANXA11, AP000295.1, AP001931.2, AP002990.1, AP1G1, AP1M1, AP1S2, AP1S3, AP2B1, AP2M1, AP3M1, API5, APMAP,
APP, ARCN1, AREL1, ARF3, ARF6, ARFGAP1, ARFGAP2, ARG1, ARGLU1, ARHGAP1, ARHGAP12, ARHGAP17, ARHGAP18, ARHGAP32, ARHGDIA, ARHGEF7, ARHGEF9, ARID2, ARID4A, ARID4B, ARIH1, ARL2BP, ARL6IP1, ARMC8, ARNT,
ARNT2, ARPC4, ARPC5, ARPP19, ARRB2, ARRDC3, ARRDC4, ASAP1, ASAP2, ASB1, ASB7, ASF1B, ASPH, ASPRV1, ASXL1, ATF2, ATG12, ATG14, ATG9A, ATL2, ATL3, ATOX1, ATP11A, ATP13A3, ATP1B1,
ATP2B4, ATP5MC3, ATP5MF, ATP6V0A2, ATP6V0B, ATP6V0C, ATP6V1B2, ATP6V1F, ATP6V1H, ATP7A, ATP7B, ATP9A, ATRN, ATRX, ATXN1, ATXN1L, ATXN2, AVL9, B4GALT1, B4GALT5, BACH2, BAHD1, BARX2, BAZ2B, BCAM,
BCAT1, BCAT2, BCKDHA, BCL2, BCL2L2, BCL7A, BCL9L, BDKRB2, BEND4, BEND6, BET1L, BEX3, BHLHE40, BHLHE41, BIRC5, BLCAP, BLOC1S5, BLOC1S5-TXNDC5, BMI1, BMPR2, BNIP2, BPNT2, BRD4, BRMS1L, BRPF3,
BRSK2, BRWD1, BRWD3, BSG, BTG2, BUB1B, BUB3, BZW1, C11orf24, C18orf32, C19orf25, C1GALT1, C1orf115, C1orf198, C1orf216, C22orf39, C2orf42, C6orf120, C6orf62, C9orf72, C9orf78, CA12, CA13, CAAP1, CAB39,
CACUL1, CADM1, CALCOCO2, CALCRL, CALM1, CAMK2A, CAMK2G, CAMKK1, CAMKK2, CAMSAP1, CANT1, CANX, CAPNS1, CAPRIN1, CAPZA2, CARD10, CARHSP1, CARM1, CASC3, CASP2, CAV1, CAVIN1, CAVIN2, CBL, CBX1,
CBX2, CBX6, CCDC117, CCDC186, CCDC47, CCDC92, CCL2, CCL20, CCNB1, CCND1, CCND2, CCND3, CCNE2, CCNJ, CCNT1, CCNT2, CCNYL1, CCSER2, CD274, CD2AP, CD34, CD36, CD44, CD46, CD59,
CD83, CDC25A, CDC25B, CDC42BPA, CDC42SE2, CDCA4, CDCP1, CDH2, CDIN1, CDIP1, CDIPT, CDK12, CDK17, CDK19, CDK2, CDK4, CDK5R1, CDK6, CDK9, CDKN2B, CDS2, CDV3, CEBPG, CELF2, CELSR2,
CENPA, CENPQ, CEP55, CEP57, CERS6, CFAP45, CFL2, CGNL1, CHAF1A, CHAMP1, CHCHD7, CHD2, CHD7, CHML, CHMP1A, CHMP3, CHMP4B, CHMP7, CHN2, CHORDC1, CHPT1, CHRNE, CHST3, CHSY1, CHUK,
CISH, CIT, CITED2, CITED4, CKAP4, CLCN7, CLDN1, CLDN12, CLDND1, CLIC4, CLINT1, CLN6, CLOCK, CLUH, CMIP, CMPK1, CMTM4, CNBP, CNEP1R1, CNIH4, CNN3, CNOT6L, CNOT8, CNRIP1, CNTNAP4,
COA3, COA7, COBLL1, COL12A1, COL16A1, COL1A1, COL4A1, COL6A1, COMMD10, COMMD6, COP1, COPG1, COPS2, COPS7B, COPS8, COPZ1, COTL1, COX15, COX18, CPD, CPEB2, CPEB3, CPEB4, CPNE1, CPNE3,
CPS1, CPSF2, CPSF6, CRACR2B, CRCP, CREB3L1, CREB5, CREBBP, CREBL2, CREBRF, CREBZF, CRIM1, CRIPT, CRK, CRKL, CRY2, CSDE1, CSGALNACT2, CSNK1D, CSNK1G3, CSNK2A1, CSRNP1, CSRNP3, CTCF, CTDSP2,
CTDSPL, CTNNB1, CTNND1, CTSD, CTTN, CUL2, CUL5, CUX1, CWC27, CXCL8, CXCR4, CYB561, CYB561A3, CYB561D1, CYBRD1, CYFIP2, CYP26B1, CYSTM1, DAPK1, DARS2, DBNL, DCAF17, DCAF7, DCLK1, DCLRE1B,
DCP1A, DCTN4, DCUN1D4, DDX17, DDX18, DDX3X, DDX3Y, DDX5, DDX51, DDX6, DEF8, DEK, DENND11, DENND4B, DENR, DEPDC1B, DEPP1, DERL1, DGCR2, DHCR24, DHDDS, DHX33, DHX40, DIAPH1, DICER1,
DIP2B, DIRAS2, DLG2, DLST, DMTF1, DNAAF9, DNAJB2, DNAJB6, DNAJC10, DNAJC11, DNAJC5, DOCK4, DOHH, DPH3, DPY19L1, DPY19L4, DPYSL2, DR1, DRAM1, DSEL, DST, DSTYK, DTNA, DUSP1, DUSP6,
DVL3, DYNLL2, DYRK1A, DYRK1B, E2F3, E2F6, E2F7, EAF1, EARS2, ECHDC1, ECHS1, ECT2, EDEM1, EDNRA, EEA1, EED, EEF1G, EEF2K, EFCAB14, EFHD2, EFNA1, EFNB2, EFR3A, EGFR, EGLN2,
EGR1, EGR3, EHD1, EHD2, EHF, EID1, EIF1AX, EIF1AY, EIF2AK1, EIF2S3, EIF3A, EIF3F, EIF4A1, EIF4A2, EIF4B, EIF4E, EIF4EBP2, EIF4G2, EIF4H, EIF5A2, ELL, ELMO2, ELOF1, ELOVL1, EMC10,
EML4, EN2, ENAH, ENC1, ENO2, ENPP1, ENPP2, ENSA, ENTPD4, ENTREP3, EPAS1, EPB41L1, EPB41L4B, EPDR1, EPG5, EPHA4, EPHA7, EPM2AIP1, ERAP1, ERLIN1, ERO1A, ERRFI1, ESRRA, ESYT2, ETF1,
ETNK1, ETS1, ETV1, ETV5, EXOC4, EXOC5, EYA4, FADS1, FAF1, FAF2, FAHD1, FAM110C, FAM13B, FAM168B, FAM174A, FAM177A1, FAM199X, FAM217B, FAM219A, FAM222B, FAM234A, FAM234B, FAM3C, FAM89A, FAM91A1,
FAS, FASN, FAT4, FBLN1, FBLN2, FBXL20, FBXL3, FBXO11, FBXO21, FBXO30, FBXO41, FBXW11, FCHO2, FEM1B, FERMT1, FEZ2, FGF2, FGF5, FGFR1, FHIP2B, FHL2, FIGNL2, FKBP1A, FKBP4, FLCN,
FLNA, FLNB, FLRT3, FMNL2, FMNL3, FNBP1, FNIP1, FNIP2, FOSL2, FOXC1, FOXJ3, FOXK2, FOXN3, FOXO3, FRAT2, FRMD6, FSCN1, FSD1, FURIN, FXR1, FXR2, FXYD6, FZD5, FZD6, G3BP2,
GAB2, GABARAPL1, GABRB3, GALC, GAPVD1, GAS1, GASK1B, GATA2, GATA4, GATAD2B, GCC2, GDAP2, GDE1, GDI1, GFOD1, GGA2, GGPS1, GIGYF1, GINS2, GIPC1, GIT1, GJC1, GLCCI1, GLDN, GLIS3,
GLMP, GLO1, GLOD4, GLRX5, GLS, GMCL1, GMEB2, GNA12, GNA13, GNAI3, GNAQ, GNAS, GNB1, GNG12, GNS, GOLGB1, GOLM1, GOLM2, GOLT1B, GORASP1, GORASP2, GPAM, GPATCH8, GPC1, GPD2,
GPR150, GPRC5A, GRAMD2B, GRB10, GRB2, GRK3, GRSF1, GSE1, GTF2E1, GTF2E2, GTF3C4, GTPBP4, GXYLT1, H1-0, H2AZ2, H2BC5, H6PD, HACD2, HACD3, HADH, HCFC1, HCFC2, HDGF, HECA, HECTD1,
HEG1, HELZ, HEMK1, HEMK2, HERPUD1, HGF, HIC2, HIF1AN, HIGD1A, HIPK1, HIVEP2, HK2, HMBOX1, HMBS, HMGA1, HMGA2, HMGB3, HMGCR, HMGCS1, HMGXB4, HNRNPA0, HNRNPA2B1, HNRNPA3, HNRNPDL, HNRNPK,
HNRNPR, HNRNPU, HOXA10, HOXA13, HOXA3, HOXC11, HP1BP3, HPRT1, HRK, HS2ST1, HS3ST3B1, HS6ST2, HSBP1, HSDL1, HSPA13, HSPG2, HUWE1, HYCC1, ICAM1, ICE1, IDH1, IDH3A, IDH3B, IFNAR1, IFNAR2,
IFT56, IFT80, IGDCC3, IGF1R, IGF2R, IGFBP5, IKZF2, IL1A, IL1R1, IL24, ILF2, ILF3, IMPDH1, INA, ING1, ING5, INO80, INO80D, INPP5D, INSIG1, INSIG2, INSR, INTS1, INTS10, INTS11,
INTS14, INTS2, IP6K1, IPO4, IPO5, IPO7, IPPK, IQGAP1, IREB2, IRF2BP1, IRF2BP2, IRF2BPL, IRF4, IRF8, IRS1, IRS4, ISCU, ISLR, ISY1-RAB43, ITGA2, ITGA3, ITGA7, ITGAV, ITGB1, ITGB8,
IVNS1ABP, JADE1, JADE2, JAG1, JAK1, JARID2, JCAD, JMJD1C, JMY, JUP, KATNBL1, KCNK5, KCTD15, KCTD20, KCTD8, KDELR2, KDM2A, KDM3B, KDM4B, KDM7A, KDSR, KHNYN, KIAA0232, KIAA0408, KIAA0513,
KIF13A, KIF14, KIF1A, KIF1B, KITLG, KLC1, KLF10, KLF11, KLF16, KLF2, KLF3, KLF9, KLHL13, KLHL15, KLHL2, KLHL21, KLHL24, KLHL28, KLHL42, KLHL6, KLHL8, KMT2D, KMT5B, KRAS, KXD1,
LAMC1, LAMP2, LAMP3, LAMTOR4, LAMTOR5, LANCL1, LAPTM4B, LARGE2, LARP1, LARP4B, LATS1, LBH, LCOR, LDAH, LDB2, LDB3, LDLR, LDOC1, LGR4, LIFR, LIMA1, LIMCH1, LIMD1, LIMK2, LIMS1,
LIN28B, LIN7C, LITAF, LMBR1, LMTK2, LONRF2, LPGAT1, LPIN2, LPP, LRATD2, LRIG1, LRIG2, LRP1, LRP12, LRP6, LRRC58, LSM11, LSM12, LUC7L, LURAP1L, LUZP1, LYPD5, LYPLA2, LYSMD2, LYSMD3,
LYVE1, MACF1, MACIR, MAD2L1BP, MADD, MAF, MAF1, MAFG, MAFK, MAGEE1, MAIP1, MAML1, MAMSTR, MAN1B1, MAN2A2, MANF, MAP1B, MAP2K1, MAP2K3, MAP2K4, MAP3K1, MAP3K14, MAP3K20, MAP3K21, MAP3K3,
MAP3K7, MAP3K9, MAP4, MAP7, MAP9, MAPK1IP1L, MAPK8, MAPKAPK3, MAPRE1, MARCHF7, MARCKS, MARF1, MATCAP2, MAX, MBNL1, MBOAT2, MBP, MBTD1, MCFD2, MCL1, MCM3, MCM4, MCM5, MCU, MDM4,
MECP2, MED13, MED20, MED21, MED4, MED6, MEF2C, MEPCE, METTL16, METTL21A, MEX3C, MEX3D, MFHAS1, MFN1, MFN2, MGAT4A, MGAT5, MGLL, MGME1, MIA3, MIB1, MID1, MIDEAS, MIEF1, MIER2,
MIER3, MIGA1, MIS12, MIS18BP1, MKLN1, MKX, MLEC, MLXIP, MMADHC, MME, MMGT1, MMP14, MNT, MOB3B, MOB4, MOGS, MORF4L1, MPC2, MPRIP, MREG, MRFAP1L1, MRPL19, MRPL30, MRPL49, MRPL57,
MRPS25, MRTFB, MSANTD4, MSL1, MSMO1, MSN, MT1E, MTA3, MTAP, MTCH1, MTF1, MTMR10, MTMR6, MTPN, MTR, MTX3, MVD, MXD1, MXD4, MXRA7, MYADM, MYB, MYBL1, MYCL, MYH9,
MYLIP, MYLK, MYO10, MYO18A, MYO5A, MYO5B, MYO6, N4BP1, NAA25, NAA30, NAA40, NAA50, NAA60, NAGA, NAP1L4, NAV1, NAV2, NCALD, NCAM2, NCAPD3, NCK1, NCLN, NCOA3, NCOA4, NCOR1,
NCOR2, NCS1, NDUFAB1, NDUFB10, NEBL, NECAP1, NECAP2, NEDD4L, NEDD8, NEFL, NEMP1, NEURL1B, NF1, NFAT5, NFE2L1, NFIB, NFX1, NFYA, NFYB, NFYC, NHERF2, NICN1, NID1, NIN, NIPSNAP1,
NISCH, NKRF, NKTR, NKX2-4, NLK, NLRX1, NMD3, NOB1, NOLC1, NOTCH2, NPHP3, NPHP3-ACAD11, NPLOC4, NPR3, NPTX1, NR2C2, NR3C1, NR3C2, NR4A2, NRAS, NRBP1, NRCAM, NRP1, NRP2, NRXN1,
NRXN2, NRXN3, NSD2, NSUN2, NSUN4, NTRK2, NUAK2, NUBPL, NUDCD3, NUDT21, NUMB, NUP160, NUP50, NUP62, NUSAP1, OAS2, OAZ1, OCRL, OIP5, OLFM1, OPA1, OPALIN, OS9, OSBPL1A, OTUD1,
OTX1, OXSR1, P3H2, P3H4, PABIR2, PACC1, PAFAH1B1, PAG1, PAK2, PALD1, PALM2AKAP2, PALS1, PANK1, PANK3, PAPPA, PAPSS2, PAQR3, PARD6B, PARP1, PARP12, PAX9, PAXBP1, PBXIP1, PCBD1, PCDHA1,
PCDHA10, PCDHA11, PCDHA12, PCDHA13, PCDHA2, PCDHA3, PCDHA4, PCDHA5, PCDHA6, PCDHA7, PCDHA8, PCDHA9, PCDHAC1, PCDHAC2, PCGF3, PCGF5, PCLAF, PCMT1, PCMTD1, PCMTD2, PCNP, PCSK1, PCYOX1, PDAP1, PDCD6-AHRR,
PDCD7, PDE3B, PDE4A, PDE4B, PDGFB, PDLIM5, PDP1, PDPK1, PDRG1, PDS5B, PDXDC1, PDZD8, PEA15, PEAK1, PEBP1, PEDS1-UBE2V1, PEG10, PEX12, PEX13, PEX14, PEX26, PEX5L, PFKFB4, PFN1, PFN2,
PGAM5, PGAP1, PGM2L1, PHACTR2, PHF14, PHF19, PHF20L1, PHIP, PHLDB2, PHLPP2, PHTF2, PI15, PI4KB, PIK3C2A, PIK3C3, PIK3R1, PIKFYVE, PIM1, PINX1, PIP4K2B, PIP4K2C, PIP4P1, PIP5K1A, PISD, PITPNA,
PITPNB, PKD2, PKN2, PLA2G12A, PLAG1, PLAGL2, PLAUR, PLCL2, PLEK, PLEKHA1, PLEKHA2, PLEKHA5, PLEKHB2, PLEKHO1, PLPP2, PLPP3, PLPP6, PLRG1, PLS3, PLSCR3, PLSCR4, PLXNA2, PLXND1, PMAIP1, PMEPA1,
PMF1, PMP22, PNMA1, PNP, PNPLA3, PNRC2, PODXL, POGK, POGLUT3, POLDIP2, POLQ, POLR2D, POLR3D, POLR3F, POM121, POM121C, POMK, POPDC1, PPA1, PPARGC1A, PPIF, PPIL2, PPIL3, PPM1A, PPM1B,
PPM1D, PPM1E, PPM1F, PPP1CC, PPP1R12C, PPP1R16B, PPP1R2, PPP1R3D, PPP1R9A, PPP2R1B, PPP2R3A, PPP3CA, PPP3CB, PPP4R1, PPP6C, PRAF2, PRDM4, PRDX3, PREPL, PRKAA1, PRKAA2, PRKAB2, PRKACA, PRKACB, PRKAR1A,
PRKAR2A, PRKCE, PRKD3, PRLR, PRMT2IP, PRPF18, PRPS2, PRR13, PRRC2C, PRTG, PSAP, PSAT1, PSEN1, PSMD5, PSMD7, PTAR1, PTBP3, PTEN, PTGER4, PTGFRN, PTGS2, PTK7, PTP4A2, PTPA, PTPN11,
PTPN12, PTPN3, PTPN4, PTPRB, PTPRD, PTPRE, PTPRF, PTPRJ, PTTG1IP, PUM2, PURA, PURB, PXDN, PXMP4, PXYLP1, PYGO2, PYM1, QKI, QSOX1, R3HDM4, RAB10, RAB11A, RAB11FIP1, RAB11FIP2, RAB11FIP5,
RAB14, RAB21, RAB22A, RAB23, RAB39B, RAB3D, RAB3GAP1, RAB43, RAB4B-EGLN2, RAB5C, RAB6A, RAB6B, RAB9A, RAD23B, RALGAPA2, RAN, RAP1B, RAPGEF2, RAPH1, RARG, RASA1, RASD2, RASEF, RASGEF1B, RASSF8,
RAVER1, RB1, RB1CC1, RBBP6, RBBP7, RBFOX1, RBFOX2, RBL2, RBM12, RBM20, RBM47, RBM8A, RBMS1, RBSN, RBX1, RC3H1, RC3H2, RCC2, RCOR1, RDH10, RDX, RECK, RELN, RELT, REPS2,
RET, RETSAT, RFC3, RFK, RFNG, RFX7, RGS7BP, RHOBTB1, RHOG, RHOQ, RIC1, RIF1, RIGI, RIMOC1, RIN2, RITA1, RMDN3, RMI2, RNASEH1, RNF10, RNF111, RNF138, RNF144A, RNF144B, RNF146,
RNF216, RNF217, RNF24, RNF26, RNF38, RNF40, RNF41, RNF44, RNMT, RNPS1, RPE, RPL13A, RPL15, RPL17-C18orf32, RPL18, RPL27A, RPL7L1, RPN1, RPP25, RPRD1B, RPS19BP1, RPS6KA3, RPS6KB1, RPUSD3, RREB1,
RRM2B, RRP1B, RSF1, RTF1, RTL10, RTL6, RUSF1, RXRA, RYBP, S100A16, S1PR2, SACK1H, SACS, SALL1, SAMD10, SAMD4A, SARAF, SASH1, SATB2, SBNO1, SC5D, SCAF1, SCAF11, SCAF4, SCAMP1,
SCAMP4, SCARB2, SCD, SCML1, SCN1B, SCOC, SCRN1, SCRN3, SDC2, SDC4, SDCBP, SDF2, SEC23A, SEC23IP, SEC31A, SEC61A1, SEC63, SEH1L, SEL1L, SELENOI, SELENOS, SEMA4B, SEPTIN10, SEPTIN11, SEPTIN2,
SERBP1, SERINC1, SERINC3, SERPINB5, SERPINE2, SESN1, SESN2, SESN3, SET, SETD3, SETD5, SF3A1, SFMBT2, SFXN4, SGK1, SGSH, SH2D3C, SH3BP2, SH3GLB1, SH3PXD2A, SH3PXD2B, SHANK3, SHC1, SHCBP1, SHISA5,
SHOC2, SHTN1, SIGMAR1, SIK1, SIK3, SIKE1, SIN3A, SKI, SLBP, SLC11A2, SLC16A1, SLC16A14, SLC16A6, SLC19A1, SLC1A2, SLC1A4, SLC23A2, SLC25A24, SLC25A29, SLC25A36, SLC25A39, SLC25A44, SLC26A2, SLC30A4, SLC30A9,
SLC31A1, SLC35D4, SLC35E1, SLC35E3, SLC35H1, SLC36A1, SLC37A1, SLC38A1, SLC38A2, SLC38A4, SLC39A10, SLC39A13, SLC39A14, SLC39A6, SLC39A9, SLC41A2, SLC44A1, SLC45A3, SLC45A4, SLC4A7, SLC5A1, SLC5A3, SLC71A2, SLC7A1, SLC7A11,
SLC7A2, SLC7A5, SLC7A6, SLC9A6, SLFN11, SLITRK5, SLK, SMAD2, SMAD4, SMAD5, SMAD7, SMARCA4, SMARCAD1, SMARCD2, SMC1A, SMC2, SMCHD1, SMCR8, SMG5, SMG7, SMIM15, SMIM26, SMIM7, SMOC1, SMURF1,
SMURF2, SMYD4, SNIP1, SNN, SNRK, SNRPB2, SNRPN, SNTB2, SNURF, SNX11, SNX19, SNX3, SOAT1, SOCS4, SOCS6, SORBS1, SORBS2, SORT1, SOS2, SOWAHC, SOX11, SOX12, SOX13, SOX7, SP3,
SP4, SPATA2, SPATS2, SPCS2, SPDL1, SPEN, SPG21, SPIN4, SPIRE1, SPOP, SPRED1, SPRY2, SPRYD3, SPTAN1, SPTBN1, SPTLC1, SPTSSA, SRD5A1, SREBF2, SRF, SRPK1, SRPRA, SRSF1, SRSF2, SRSF3,
SRXN1, SSR1, SSR3, SSRP1, ST3GAL6, ST6GALNAC6, ST8SIA3, STAT3, STC1, STC2, STIM1, STIMATE, STIP1, STK10, STK26, STK33, STK35, STK38L, STRADB, STRBP, STRIP1, STUB1, STX12, STX17, STX3,
STX6, STX7, STXBP3, SUDS3, SUMO3, SUPT7L, SUSD6, SVIP, SWAP70, SYDE1, SYK, SYN1, SYNPO, SYNRG, SYPL1, SYS1, SZRD1, TAB2, TAB3, TACC1, TADA1, TAF7, TAF9B, TANC2, TAOK1,
TAOK2, TASOR2, TBC1D10B, TBC1D14, TBC1D20, TBC1D24, TBC1D9, TBCCD1, TBL1XR1, TBL2, TBPL1, TBX3, TCAIM, TDG, TENT5A, TERF2, TESK1, TET3, TEX261, TFAM, TFAP4, TFPI, TGFB2, TGFBR1, TGFBR3,
TGIF2, TGM2, TGOLN2, THAP12, THBD, THBS1, THRB, THSD4, THUMPD2, TIAL1, TIMCC, TIMM23, TIMP2, TIPARP, TLE4, TLK1, TM2D3, TM4SF1, TM9SF1, TMCC1, TMED10, TMED7, TMED8, TMEM100, TMEM101,
TMEM106B, TMEM109, TMEM123, TMEM126B, TMEM138, TMEM154, TMEM167A, TMEM181, TMEM192, TMEM229B, TMEM245, TMEM248, TMEM250, TMEM254, TMEM255A, TMEM256-PLSCR3, TMEM258, TMEM268, TMEM41B, TMEM43, TMEM50A, TMEM60, TMEM64, TMEM86B, TMEM87A,
TMUB2, TMX1, TNFAIP2, TNFAIP3, TNFRSF10B, TNFRSF10D, TNFRSF18, TNFRSF1B, TNFRSF21, TNFSF10, TNIP2, TNKS, TNKS2, TNRC6B, TNS1, TOB2, TOLLIP, TOM1L2, TOMM20, TOMM6, TOPBP1, TOR1B, TOX4, TP53, TPD52L2,
TPM2, TPM3, TPM4, TPPP, TPRG1L, TRAF7, TRAK1, TRAM2, TRAPPC10, TRERF1, TRIM2, TRIM22, TRIM25, TRIM33, TRIM37, TRIM44, TRIM5, TRIM59, TRIM65, TRIP13, TRMT2A, TRMT61A, TRMU, TRNP1, TSC1,
TSC22D3, TSEN15, TSKU, TSLIG3A, TSN, TSNAX, TSPAN13, TSPAN14, TSPYL1, TST, TTBK2, TTC33, TTN, TTPAL, TTYH3, TUBB3, TUBB4B, TUBD1, TUFT1, TULP4, TVP23B, TWF1, TXLNA, TXNDC5, TXNIP,
UBA6, UBALD1, UBAP1, UBE2A, UBE2B, UBE2G1, UBE2G2, UBE2I, UBE2K, UBE2N, UBE2Q1, UBE2V1, UBE2W, UBE3B, UBE3C, UBE4A, UBE4B, UBFD1, UBN1, UBN2, UBP1, UBR3, UBR5, UBTD2, UCHL1,
UFC1, UHMK1, ULK1, UNC13B, UNC45A, UNC5C, UNG, UPF1, UQCR11, USF1, USP10, USP13, USP14, USP15, USP22, USP24, USP28, USP31, USP37, USP47, USP53, USP9X, UTP25, UTRN, UTY,
UXS1, VAMP1, VAMP2, VAMP4, VANGL1, VAPA, VAPB, VCAN, VCF1, VCL, VCPIP1, VEGFA, VGLL3, VMA21, VOPP1, VPS13C, VPS26B, VPS33A, VPS36, VPS72, VPS8, VTI1B, WASF3, WASL, WBP2,
WDR26, WDR33, WDR36, WDR37, WDR4, WDR43, WDR45B, WDR6, WDR82, WEE1, WIPI2, WNK1, WNT5A, WSB2, XIAP, XPC, XPO5, XPO7, XPR1, XRCC3, XRCC6, YAF2, YAP1, YES1, YIPF4,
YPEL1, YWHAE, YWHAG, YWHAH, YWHAQ, ZBED4, ZBED6, ZBTB10, ZBTB18, ZBTB33, ZBTB34, ZBTB38, ZBTB39, ZBTB41, ZBTB43, ZBTB44, ZBTB46, ZBTB5, ZBTB8A, ZC3H11A, ZC3H14, ZC3H4, ZC3HAV1, ZCCHC14, ZCCHC2,
ZCCHC24, ZCCHC3, ZDHHC17, ZDHHC23, ZDHHC7, ZFAND1, ZFHX3, ZFHX4, ZFP36L1, ZFP36L2, ZFP37, ZFR, ZFX, ZIC3, ZKSCAN1, ZMAT2, ZMIZ1, ZMIZ2, ZMYND11, ZMYND19, ZNF121, ZNF124, ZNF217, ZNF219, ZNF25,
ZNF254, ZNF264, ZNF267, ZNF280C, ZNF3, ZNF324B, ZNF326, ZNF329, ZNF417, ZNF445, ZNF460, ZNF512B, ZNF532, ZNF567, ZNF618, ZNF620, ZNF621, ZNF622, ZNF652, ZNF680, ZNF697, ZNF704, ZNF747, ZNF800, ZNRF1,
ZNRF2, ZNRF3, ZRANB1, ZRANB2, ZSCAN18, ZSWIM3
